Nystagmus
Homo sapiens, Enrichr library DisGeNET

Set type: genes associated with a disease
Resource: https://www.disgenet.org

Genes (498):
GJC2, BLOC1S6, GLRX5, PEX26, COX10, NDUFA2, MKS1, SAG, TMEM126B, ATXN10, TMEM237, HPS1, EXT2, ZNF513, NDUFB3, SEMA4A, ATP1A2, TFAP2A, FGFRL1, FGFR1, ABCB7, SYNE1, ASPA, ARHGEF18, ADSL,
EFNB1, NDUFS7, NDUFAF2, SLC33A1, RPGR, RBP3, NAXE, TUFM, ADD3, UNC80, FOXP1, PRPF8, PDE6A, HMX1, NALCN, NDUFS8, ACOX1, NDUFAF1, STX16, RNF216, L2HGDH, GPR143, PRPS1, NEU1, PEX5,
EYS, CACNA1F, MKKS, AARS1, RP2, ARL2BP, MTRR, B3GLCT, MOCS2, SOST, DNAJC12, NR2E3, SLC4A11, SDHA, NANS, TUBB3, B9D1, PEX3, SLC6A19, MCOLN1, COQ8A, COX15, PIBF1, CEP104, NDUFAF4,
GFM1, SLC25A4, TREX1, PEX6, CEP120, LAMA1, DLAT, AIPL1, ACO2, GNAT2, SAMD9L, PDE6G, PEX16, PEX2, SLC19A1, CC2D2A, RAB18, ANK1, TTC19, ATP13A2, CACNA1A, RLBP1, CISD2, SMARCA4, ARNT2,
OPN1LW, CRYAA, GAN, PHF6, MMACHC, CAV1, NADK2, SDHAF1, FA2H, GNB1, GUCY2D, ARID2, MVK, PRPF31, CEP290, DPM1, CLP1, FXN, PMM2, GDF3, ELOVL5, LYRM7, PRSS12, ERCC4, CNGB3,
PAX6, DHCR24, ROBO3, SLC2A1, PRDX5, BBS1, HIKESHI, CRYGC, SNRNP200, NDUFA1, AP4E1, ATAD3A, ERCC5, PRPF6, DGUOK, IFT54, NR2F1, DHDDS, PEX10, TNFSF11, HSD17B10, GBA2, TMEM138, WFS1, ELOVL4,
ANO10, OCLN, ATXN8OS, CNNM4, ARMC9, GRID2, ATP1A3, LZTFL1, NDUFA11, SQSTM1, BBS2, PEX1, LCA5, ADGRG1, TIMMDC1, NDUFS6, SACS, TNFRSF11A, UCHL1, SLC7A14, SCAPER, NDUFA10, ECHS1, FOXE3, MANBA,
SPATA7, RNASEH2C, LY6E, POMGNT1, NT5C2, DCX, KCNC3, BCS1L, RDH12, FOXL2, TRIM32, CLRN1, KATNIP, CTDP1, LAMB2, TRPM1, MC1R, TMEM216, ROM1, PEX13, IARS2, RUBCN, ERMARD, AHI1, HESX1,
TCIRG1, EDNRB, MOCS1, FSCN2, OPA3, TMEM231, ARL6, PIGT, ABHD5, TMEM67, MECR, ERCC1, RPGRIP1L, BEST1, MT-ND6, KIF7, NSD1, FMR1, KCNJ13, AP3D1, MT-ATP6, MPDU1, CEP78, SOX10, MAN2B1,
TWNK, SNX10, SERPINI1, KRAS, KLHL7, SMARCE1, SMARCB1, BBS10, ATXN8, GNAS, PEX12, LETM1, ABHD12, XRCC4, NARS2, IFT27, NDUFV2, GALC, SLC24A5, PRPF3, KIAA0586, PCYT1A, MITF, PROM1, NDP,
BBS5, IMPG2, AARS2, ATXN2, TAT, GNB5, PDE6B, OPN1MW, CFAP418, YARS2, PIK3R5, AGK, IDH3B, PRKCG, SLC29A3, NDUFS4, SLC19A2, TTR, TCTN1, PTHLH, BBS7, CLDN19, HGSNAT, NIPBL, AP3B1,
RPGRIP1, ATXN1, NDUFS3, OFD1, RNU4ATAC, LMNB1, TCTN2, RP9, BDNF, CSPP1, PHF21A, FRMD7, ZNF408, ARID1B, MYO5A, ATCAY, ATM, IFT140, NDUFS2, DPYD, CRYBB1, ALX4, PDXP, SPG7, WDPCP,
GUCA1B, PURA, HSPD1, BBS4, MAK, PDE6C, TOPORS, XYLT2, EEF2, ERCC6, MPV17, UBA5, CNGB1, PRKD1, SIN3A, DTNBP1, MAB21L2, CPLX1, PORCN, REEP6, NMNAT1, ZNF423, DNASE1L3, TRIM44, RARS1,
SCN1A, POLG, CRB1, ERCC2, TUBGCP6, ERCC3, KIF5A, SLC45A2, BBS12, DARS2, IFT122, OTX2, ZNF592, FAM161A, PHYH, NDUFS1, OCRL, ABCA4, TUB, SLC39A8, MTRFR, PROKR2, COL18A1, MICOS13, TULP1,
ATP6V1E1, RHO, BBS9, TTPA, CNGA3, NEK2, CNGA1, NRL, EPG5, CLDN16, GDF6, SURF1, MERTK, SLC19A3, PRPH2, PEX7, LRMDA, ALMS1, PEX19, SLC35A2, NDUFV1, EBP, MAG, VWA3B, PRRT2,
COQ2, TUBGCP4, INPP5K, LYST, KIDINS220, LIM2, USH2A, DPAGT1, NDUFA9, MT-ND1, AGBL5, CRX, INPP5E, PLXNA2, SLC25A24, NAGA, TOE1, WDR73, HECW2, NHS, FOXC1, TINF2, MAP2K1, TTBK2, CHD7,
NUBPL, SDCCAG8, RPE65, TYRP1, PHGDH, TYR, PEX14, SLC9A6, ITPR1, HSD17B4, VHL, SEMA3E, TTC8, PIGN, WT1, NPHP1, CLCN7, ERCC8, ARID1A, PMPCA, OCA2, PACS1, OPA1, BUB1B, CA4,
FOXRED1, NDUFB9, SLC18A3, PCARE, ARX, SH3TC2, CFAP410, SOX3, CPLANE1, ANTXR1, UBE3A, NSD2, BRAF, HPS3, ASAH1, DHCR7, PRPF4, NFIX, CTBP1, OPHN1, SETX, MAP2K2, MMADHC, NDUFAF5, PEX11B,
ATP5F1A, NDUFAF6, PRCD, PNPLA6, SLC38A8, GPR179, PLK4, ALG2, HIBCH, LRAT, SRD5A3, EXOSC3, DARS1, SPAST, SLC17A5, KIZ, DKK1, PLP1, IGBP1, IMPDH1, IFT172, PDP1, SPG11, SDHD, COG4,
MTPAP, PLA2G6, CDHR1, UBE3B, RD3, CABP4, NDUFA12, ELP4, RGR, RP1, IQCB1, SIL1, SOX11, BBIP1, EIF2S3, CERKL, ARL13B, CEP41, CASK, HYLS1, NDUFB11, NDUFAF3, SOX2
